Organism: Homo sapiens
Source: DGIdb

Targets (5):
- ALDH1A1 (aldehyde dehydrogenase 1 family member A1): DTC
- CYP2D6 (cytochrome P450 family 2 subfamily D member 6 (gene/pseudogene)): DTC
- HPGD (15-hydroxyprostaglandin dehydrogenase): DTC
- CYP3A4 (cytochrome P450 family 3 subfamily A member 4): DTC
- PPARA (peroxisome proliferator activated receptor alpha): agonist; DTC, GuideToPharmacology

Compound: PIRINIXIC ACID
